AV node cell to bundle of His cell communication
Mus musculus, Gene Ontology annotations

The process that mediates interactions between an AV node cell and its surroundings that contributes to the process of the AV node cell communicating with a bundle of His cell in cardiac conduction. Encompasses interactions such as signaling or attachment between one cell and another cell, between a cell and an extracellular matrix, or between a cell and any other aspect of its environment.

Identifier: GO:0086067
Synonyms: atrioventricular node cell to bundle of His cell communication
Parent terms: is a cell communication involved in cardiac conduction
Child terms with annotated genes: AV node cell to bundle of His cell signaling (6); AV node cell to bundle of His cell communication by electrical coupling (3); AV node cell-bundle of His cell adhesion involved in cell communication (1)
Aspect: biological process
Evidence codes: IEA electronic annotation; IMP mutant phenotype; ISO sequence orthology

Genes annotated directly (3):
- Scn5a (sodium channel, voltage-gated, type V, alpha): involved in, IEA; ISO
- Cxadr (coxsackie virus and adenovirus receptor): involved in, IMP PMID:18636119
- Gja5 (gap junction protein, alpha 5): acts upstream of or within, IMP PMID:10515563

Further genes annotated to more specific terms (7):
Cacna1c, Cacnb2, Gjc1, Gjd3, Scn10a, Scn4b, Trpm4
